GO term: UTP:glucose-1-phosphate uridylyltransferase activity
Species: Drosophila melanogaster
Database: Gene Ontology annotations
Description: Catalysis of the reaction: alpha-D-glucose 1-phosphate + UTP = diphosphate + UDP-D-glucose.
Identifier: GO:0003983
Parent terms: is a UTP-monosaccharide-1-phosphate uridylyltransferase activity
Aspect: molecular function
Evidence codes: IBA biological aspect of ancestor; IDA direct assay; IEA electronic annotation; ISS sequence or structural similarity

Genes annotated directly (1):
- UGP (UDP-glucose pyrophosphorylase): enables, IDA PMID:22132858; IEA; ISS; ISS (part of glycogen biosynthetic process); 1 more
